RNA interference (GO:0016246)
Caenorhabditis elegans, WormEnrichr library Coexpression Predicted GO Biological Process 2018

Set type: genes predicted for the term from their co-expression with genes already linked to it

Genes (191):
nasp-2, athp-2, ints-2, rcor-1, tat-3, cpb-3, hcp-4, slx-1, nos-1, tftc-3, hsr-9, rrf-3, sftb-1, nol-9, Y54E10A.11, him-1, npp-14, ubr-5, npp-3, lin-13, ubq-1, prg-1, ufd-3, ints-1, ect-2,
sinh-1, dcr-1, prp-8, teg-4, apc-1, vps-11, R05D3.12, rtel-1, dhc-1, ipla-3, gly-14, psme-4, ZK973.1, C17G10.1, cpsf-1, ani-1, smc-4, tra-2, ddb-1, pash-1, ced-7, F52C6.3, nop-1, catp-6, plk-1,
usp28, him-17, met-2, spt-16, T16G12.6, mtr-4, immt-2, htp-3, drh-3, dna-2, rad-50, mes-3, gon-4, par-4, toe-1, ego-1, vps-18, aka-1, ubr-1, atl-1, tbcd-1, pgap-1, srgp-1, elpc-1, rgr-1,
sep-1, ima-1, coh-3, polq-1, eri-1, F25G6.9, parg-1, aspm-1, gon-14, egl-45, gld-3, ntl-2.2, xpf-1, wrn-1, gcn-2, uba-1, msh-5, cku-70, lin-5, sun-1, hcp-2, rga-3, atm-1, klp-18, trr-1,
rod-1, zyg-9, nfi-1, ifet-1, nrde-1, isw-1, spd-5, mut-14, zyg-12, him-6, mel-28, ulp-1, orc-1, nmy-2, coh-4, tim-1, tpp-2, lem-3, spd-2, eel-1, npp-15, scc-1, mre-11, bmk-1, cua-1,
icp-1, mlst-8, crml-1, msh-6, sart-3, wee-1.3, mog-7, hira-1, parn-1, imb-3, tbck-1, tbc-2, apc-17, znfx-1, pole-1, sin-3, such-1, mus-101, hrde-1, depd-5, nfx-1, ztf-8, cep-1, hcf-1, ocrl-1,
gro-1, apr-1, drp-1, npp-21, xpo-7, sec-8, let-363, rict-1, rpn-2, vps-16, lars-1, glp-1, aap-1, rcq-5, K12D12.5, smg-3, F26F2.7, klp-19, scc-2, gex-3, msh-2, smgl-2, hcp-1, pigo-1, npp-6,
lex-1, npp-10, drsh-1, rde-1, cid-1, fcd-2, F56D2.2, smgl-1, puf-8, mtk-1, kin-18, pold-1, czw-1, imb-2, mut-7, clk-2
